Organism: Mus musculus
Source: miEAA, GO Annotations indirect mature

microRNAs (6):
mmu-miR-190a-5p, mmu-miR-3065-5p, mmu-miR-425-5p, mmu-miR-541-5p, mmu-miR-7b-5p, mmu-miR-9-5p

microRNA set: positive regulation of sodium ion export across plasma membrane (GO:1903278)
